# abolished response to mitotic G2/M transition DNA damage checkpoint signaling

Organism: Schizosaccharomyces pombe
Source: PomBase single-locus phenotype annotations

A cellular process phenotype in which a mitotic cell cycle arrest that normally occurs in response to G2/M transition DNA damage checkpoint signaling does not occur. Abolished arrest may result from a problem with detection of conditions that normally trigger a checkpoint, transduction of the checkpoint signal, or the response to the checkpoint signal.

Genes whose perturbation gives this phenotype (1):
- rad26 (ATR checkpoint kinase regulatory subunit Rad26): rad26delta (deletion, microscopy) PMID:7768995

Identifier: FYPO:0002158
Synonyms: abolished response to mitotic G2 DNA damage checkpoint signaling; cell cycle arrest resulting from mitotic G2/M transition DNA damage activation abolished; response to mitotic G2/M transition DNA damage checkpoint signaling abolished
Parent terms: is a abolished response to mitotic G2/M transition checkpoint signaling
